Organism: Homo sapiens
Source: Enrichr library BioPlex 2017
Set type: proteins that physically interact with the named protein or belong to its complex
Resource: http://bioplex.hms.harvard.edu/

Genes (19):
- CCT4 (chaperonin containing TCP1 subunit 4)
- ARPC5L (actin related protein 2/3 complex subunit 5 like)
- ARPC3 (actin related protein 2/3 complex subunit 3)
- ARPC1B (actin related protein 2/3 complex subunit 1B)
- PDCL (phosducin like)
- ACTR2 (actin related protein 2)
- ACTR3 (actin related protein 3)
- CCT3 (chaperonin containing TCP1 subunit 3)
- ARPC2 (actin related protein 2/3 complex subunit 2)
- CCT7 (chaperonin containing TCP1 subunit 7)
- CCT2 (chaperonin containing TCP1 subunit 2)
- CHURC1 (churchill domain containing 1)
- CCT8 (chaperonin containing TCP1 subunit 8)
- ARPC1A (actin related protein 2/3 complex subunit 1A)
- OSBPL3 (oxysterol binding protein like 3)
- CCT6A (chaperonin containing TCP1 subunit 6A)
- ARPC4 (actin related protein 2/3 complex subunit 4)
- ARPC5 (actin related protein 2/3 complex subunit 5)
- TCP1 (t-complex 1)

Set: ACTR3B
